WP_INTEGRIN_MEDIATED_CELL_ADHESION
Mus musculus, MSigDB 2026.2.Mm, WikiPathways

Integrin mediated cell adhesion

Exact source: WP6

Members (100):
Zyx, Itgb1, Itgb6, Capn11, Araf, Mapk6, Vav3, Capn1, Shc1, Actn1, Map2k3, Itgam, Cav2, Itga7, Mapk1, Raf1, Mapk7, Rac2, Pik3r2, Itga3, Arhgef7, Selenop, Csk, Pxn, Vcl,
Pdpk1, Rac1, Capns1, Shc3, Akt2, Rock2, Itga5, Cdc42, Itgb8, Mapk10, Rap1b, Itga2b, Rap1a, Fyn, Itgav, Itga8, Capn5, Sos1, Mapk12, Akt1, Src, Pak4, Crk, Itgax, Rac3,
Capn9, Itga11, Itgb4, Itgal, Hras, Sorbs1, Rho, Map2k5, Vav2, Rock1, Itga2, Grb2, Itgad, Itga6, Ptk2, Mylk2, Itga9, Pak2, Pak3, Map2k1, Itgb2, Itga1, Bcar1, Pak1, Braf,
Map2k2, Itga10, Git2, Rapgef1, Capn3, Itgb3, Cav3, Itgb5, Itgb7, Tln1, Pak6, Mapk4, Akt3, Capn10, Ilk, Tns1, Capn7, Dock1, Map2k6, Vasp, Cav1, Capn6, Capn2, Itgae, Itga4
